GO term: RSF complex
Species: Dictyostelium discoideum
Database: Gene Ontology annotations
Description: An ISWI complex that contains an ATPase subunit of the ISWI family (SNF2H in mammals) and an RSF1 homolog. It mediates nucleosome deposition and generates regularly spaced nucleosome arrays. In mammals, RSF is involved in regulation of transcription from RNA polymerase II promoters).
Identifier: GO:0031213
Synonyms: remodeling and spacing factor complex
Parent terms: is a ISWI-type complex
Aspect: cellular component
Evidence codes: IEA electronic annotation

Genes annotated directly (1):
- DDB_G0268224 (DDT domain-containing protein): part of, IEA
